Organism: Bos taurus
Source: Gene Ontology annotations
Aspect: biological process
Evidence codes: IEA electronic annotation

Genes annotated directly (1):
- SPATA18 (spermatogenesis associated 18): involved in, IEA

GO term: positive regulation of cardiolipin metabolic process
Any process that activates or increases the frequency, rate or extent of cardiolipin metabolic process.
Identifier: GO:1900210
Synonyms: activation of cardiolipin metabolism; positive regulation of cardiolipin metabolism; up regulation of cardiolipin metabolic process; up regulation of cardiolipin metabolism; up-regulation of cardiolipin metabolic process; up-regulation of cardiolipin metabolism
Parent terms: is a regulation of cardiolipin metabolic process; is a positive regulation of phospholipid metabolic process
Regulates: positively regulates cardiolipin metabolic process
